microRNA set: GO0046470 phosphatidylcholine metabolic process
Species: Rattus norvegicus
Database: miEAA, miRWalk GO mature

microRNAs (1):
rno-miR-132-3p
